# nephrogenic syndrome of inappropriate antidiuresis

Organism: Xenopus tropicalis
Source: Alliance of Genome Resources disease annotations
Evidence codes: IEA electronic annotation

A renal tubular transport disease characterized by inappropriate antidiuretic hormone secretion resulting in inability to excrete a free water load, inappropriately concentrated urine, and undetectable or low plasma arginine vasopressin levels that has material basis in hemizygous gain-of-function mutation in the AVPR2 gene on chromosome Xq28.

Associated genes (1):
- avpr2 (arginine vasopressin receptor 2): implicated via orthology, IEA based on AVPR2 (Hsa)

Identifier: DOID:0112121
Synonyms: NSIAD
Parent terms: is a X-linked recessive disease; is a inappropriate ADH syndrome; is a renal tubular transport disease
